GOBP_SPHINGOLIPID_CATABOLIC_PROCESS
Homo sapiens, MSigDB 2026.2.Hs, GO biological process

sphingolipid catabolic process

Exact source: GO:0030149

Members (49):
ACER1, ACER2, ACER3, ALDH3B1, ALDH3B2, ARSA, ASAH1, ASAH2, ASAH2B, CEL, ENPP2, ENPP7, GALC, GBA1, GBA2, GBA3, GLA, GLB1, GM2A, HEXA, HEXB, LCT, M6PR, MIR127, MIR16-1,
MIR195, NEU1, NEU2, NEU3, NEU4, PLPP1, PLPP2, PLPP3, PPT1, PRKCD, PSAP, SCARB2, SGPL1, SGPP1, SGPP2, SMPD1, SMPD2, SMPD3, SMPD4, SMPDL3B, SPHK1, SUMF1, SUMF2, VPS54
